Curated Gene Ontology annotations of one organism
Evidence codes: EXP inferred from experiment; IDA direct assay; IEP expression pattern; IMP mutant phenotype; IPI physical interaction; ISS sequence or structural similarity; TAS traceable author statement

bacterial-type flagellum (cellular component, GO:0009288)
- fliD (Flagellar hook-associated protein 2): part of, IMP PMID:10559162
- fliG (Flagellar motor switch protein FliG): located in, IMP PMID:10960117

bacterial-type flagellum basal body (cellular component, GO:0009425)
- fliG: located in, ISS

cytoplasm (cellular component, GO:0005737)
- rnj (Ribonuclease J): located in, ISS
- hugZ (Heme oxygenase HugZ): located in, EXP PMID:19091096
- dnaA (Chromosomal replication initiator protein DnaA): located in, EXP PMID:14643658
- dnaN (Beta sliding clamp): located in, ISS
- hemN (Oxygen-independent coproporphyrinogen III oxidase): located in, ISS
- cheZ (Protein phosphatase CheZ): located in, EXP PMID:26061894
- chePep (Chemotaxis regulatory protein ChePep): located in, EXP PMID:21791582; located in, EXP PMID:26061894
- ahpC (Alkyl hydroperoxide reductase C): located in, ISS
- glnA (Glutamine synthetase): located in, ISS
- gdhA (NADP-specific glutamate dehydrogenase): located in, ISS
- hp1018/19 (Serine protease HtrA): located in, IDA PMID:30936204

extracellular region (cellular component, GO:0005576)
- pqqE (Zinc protease PqqE): located in, EXP PMID:17533641
- ymxG (Non-peptidase homolog YmxG): located in, EXP PMID:17533641
- hp1018/19: located in, IDA PMID:30936204

outer membrane (cellular component, GO:0019867)
- cagT (CAG pathogenicity island protein 12): part of, IDA PMID:23075784

plasma membrane (cellular component, GO:0005886)
- dgkA (Diacylglycerol kinase): located in, ISS
- dnaA: located in, EXP PMID:14643658
- HP_1484 (Protoporphyrinogen IX oxidase): located in, ISS
- cagE (Type IV secretion system protein CagE): located in, EXP PMID:26565397
- eptA (Phosphoethanolamine transferase EptA): located in, ISS
- frdA (Fumarate reductase flavoprotein subunit): located in, ISS
- feoB (Fe(2+) transporter FeoB): located in, ISS
- aapA3 (Toxic protein AapA3): located in, ISS
- yajC (Sec translocon accessory complex subunit YajC): located in, ISS
- fliG: located in, ISS
- ccoP (Cbb3-type cytochrome c oxidase subunit CcoP): located in, ISS
- dcuA (C4-dicarboxylate transporter DcuA): located in, ISS
- dadA (D-amino acid dehydrogenase): located in, ISS
- cdsA (Phosphatidate cytidylyltransferase): located in, ISS
- hp1018/19: located in, IDA PMID:30936204

protein-DNA complex (cellular component, GO:0032993)
- HP_1338 (Putative nickel-responsive regulator): part of, IPI with RefSeq:NC_000915.1 PMID:17522054; part of, IPI with RefSeq:NC_000915.1 PMID:16343630; part of, IPI with RefSeq:NC_000915.1 PMID:17015456
- arsR (Transcriptional regulatory protein ArsR): part of, IPI with RefSeq:NC_011333.1 PMID:16177315; part of, IPI with RefSeq:NC_000915.1 PMID:16672598

DNA repair (biological process, GO:0006281)
- recA (Protein RecA): involved in, IMP PMID:18573180

L-glutamate biosynthetic process (biological process, GO:0097054)
- gdhA: involved in, ISS

L-methionine biosynthetic process (biological process, GO:0071265)
- hom (Homoserine dehydrogenase): involved in, ISS

L-threonine biosynthetic process (biological process, GO:0009088)
- hom: involved in, ISS

bacterial-type flagellum-dependent swarming motility (biological process, GO:0071978)
- fliD: involved in, IMP PMID:10559162
- flaA (Flagellin A): involved in, IMP PMID:8501031
- fliG: involved in, IMP PMID:10960117

cellular response to iron ion (biological process, GO:0071281)
- sodB (Superoxide dismutase [Fe]): involved in, EXP PMID:15901691; involved in, IEP PMID:15901691; involved in, EXP PMID:19399190
- cmoA (Carboxy-S-adenosyl-L-methionine synthase): involved in, EXP PMID:19399190

fatty acid elongation (biological process, GO:0030497)
- fabI (Enoyl-[acyl-carrier-protein] reductase [NADH] FabI): involved in, ISS

heme biosynthetic process (biological process, GO:0006783)
- hemN: involved in, ISS

hydrogen peroxide catabolic process (biological process, GO:0042744)
- katA (Catalase): involved in, IMP PMID:8955320

lipid A biosynthetic process (biological process, GO:0009245)
- lpxE (Lipid A 1-phosphatase): involved in, IDA PMID:15489235

lipopolysaccharide biosynthetic process (biological process, GO:0009103)
- HP_0859 (NAD-dependent epimerase/dehydratase domain-containing protein): involved in, IMP PMID:21256827

metabolic process (biological process, GO:0008152)
- ureF (Urease accessory protein UreF): involved in, IMP PMID:1313413

metal ion transport (biological process, GO:0030001)
- cadA (Cadmium, zinc and cobalt-transporting ATPase): involved in, IMP PMID:10417643

negative regulation of DNA recombination (biological process, GO:0045910)
- mutS2 (Endonuclease MutS2): involved in, IMP PMID:15866941

negative regulation of DNA-templated transcription (biological process, GO:0045892)
- HP_1338: involved in, IEP PMID:17015456; involved in, EXP PMID:17030579; involved in, EXP PMID:17015456
- arsR: involved in, IEP PMID:16672598

negative regulation of T cell proliferation (biological process, GO:0042130)
- HP_1118 (Glutathione hydrolase proenzyme): involved in, IMP PMID:17484877

negative regulation of cell cycle G1/S phase transition (biological process, GO:1902807)
- HP_1118: involved in, IDA PMID:20571956

polyamine biosynthetic process (biological process, GO:0006596)
- speE (Polyamine aminopropyltransferase): involved in, IDA PMID:16009566

positive regulation of DNA-templated transcription (biological process, GO:0045893)
- arsR: involved in, IEP PMID:16672598; involved in, IEP PMID:16177315

positive regulation of interleukin-8 production (biological process, GO:0032757)
- HP_1118: involved in, IMP PMID:20347814

propionate catabolic process (biological process, GO:0019543)
- acnB (Aconitate hydratase B): involved in, ISS

protein homotetramerization (biological process, GO:0051289)
- rnj: involved in, IDA PMID:38057323

protein secretion (biological process, GO:0009306)
- cagT: involved in, IMP PMID:23075784

spermidine biosynthetic process (biological process, GO:0008295)
- speE: involved in, IDA PMID:16009566

symbiont-mediated activation of host apoptosis (biological process, GO:0052151)
- HP_1286 (Lipid/polyisoprenoid-binding YceI-like domain-containing protein): involved in, IDA PMID:23228830

symbiont-mediated perturbation of host cell cycle progression (biological process, GO:0044071)
- cagA (Cytotoxicity-associated immunodominant antigen): involved in, TAS PMID:15694861

tricarboxylic acid cycle (biological process, GO:0006099)
- acnB: involved in, ISS

urea catabolic process (biological process, GO:0043419)
- ureA (Urease subunit alpha): involved in, IMP PMID:1313413

(S)-2-(5-amino-1-(5-phospho-D-ribosyl)imidazole-4-carboxamido) succinate lyase (fumarate-forming) activity (molecular function, GO:0070626)
- purB (Adenylosuccinate lyase): enables, ISS

2-amino-4-hydroxy-6-hydroxymethyldihydropteridine diphosphokinase activity (molecular function, GO:0003848)
- folK (2-amino-4-hydroxy-6-hydroxymethyldihydropteridine pyrophosphokinase): enables, ISS

2-methylisocitrate dehydratase activity (molecular function, GO:0047456)
- acnB: enables, ISS

3'-5' DNA helicase activity (molecular function, GO:0043138)
- recG (ATP-dependent DNA helicase RecG): enables, ISS

3-dehydroquinate synthase activity (molecular function, GO:0003856)
- aroB (3-dehydroquinate synthase): enables, EXP PMID:18503755

4 iron, 4 sulfur cluster binding (molecular function, GO:0051539)
- hemN: enables, ISS
- acnB: enables, ISS

5'-3' DNA helicase activity (molecular function, GO:0043139)
- dnaB (Replicative DNA helicase DnaB): enables, IDA PMID:14627816; enables, EXP PMID:26264665; enables, EXP PMID:23585534

5'-3' RNA exonuclease activity (molecular function, GO:0004534)
- rnj: enables, ISS

ATP hydrolysis activity (molecular function, GO:0016887)
- dnaB: enables, IDA PMID:14627816; enables, EXP PMID:23585534; enables, EXP PMID:22405014
- recG: enables, ISS

ATP-dependent diacylglycerol kinase activity (molecular function, GO:0004143)
- dgkA: enables, ISS

D-glycero-beta-D-manno-heptose 1,7-bisphosphate 7-phosphatase activity (molecular function, GO:0034200)
- gmhB (D-glycero-beta-D-manno-heptose-1,7-bisphosphate 7-phosphatase): enables, ISS

DNA-binding transcription activator activity (molecular function, GO:0001216)
- arsR: enables, IPI with RefSeq:NC_011333.1 PMID:16177315; enables, IPI with RefSeq:NC_000915.1 PMID:16672598

DNA-binding transcription repressor activity (molecular function, GO:0001217)
- HP_1338: enables, IPI with RefSeq:NC_000915.1 PMID:17015456; enables, IMP PMID:12890020
- arsR: enables, IPI with RefSeq:NC_000915.1 PMID:16672598

FMN binding (molecular function, GO:0010181)
- aroC (Chorismate synthase): enables, IDA PMID:15095868

L-glutamate dehydrogenase (NADP+) activity (molecular function, GO:0004354)
- gdhA: enables, ISS

N6-(1,2-dicarboxyethyl)AMP AMP-lyase (fumarate-forming) activity (molecular function, GO:0004018)
- purB: enables, ISS

NAD binding (molecular function, GO:0051287)
- gapA (Glyceraldehyde-3-phosphate dehydrogenase): enables, ISS

NAD+ binding (molecular function, GO:0070403)
- hom: enables, ISS

NADH-dependent peroxiredoxin activity (molecular function, GO:0102039)
- ahpC: enables, ISS

RNA endonuclease activity (molecular function, GO:0004521)
- rnj: enables, ISS

aconitate hydratase activity (molecular function, GO:0003994)
- acnB: enables, ISS

amidase activity (molecular function, GO:0004040)
- amiE (Aliphatic amidase): enables, IMP PMID:9364923

aspartate ammonia-lyase activity (molecular function, GO:0008797)
- aspA (Aspartate ammonia-lyase): enables, ISS

beta-lactamase activity (molecular function, GO:0008800)
- hcpB (Beta-lactamase HcpB): enables, IDA PMID:11777911
- hcpA (Beta-lactamase HcpA): enables, IDA PMID:10748053

coproporphyrinogen dehydrogenase activity (molecular function, GO:0051989)
- hemN: enables, ISS

dethiobiotin synthase activity (molecular function, GO:0004141)
- bioD (ATP-dependent dethiobiotin synthetase BioD): enables, ISS

enoyl-[acyl-carrier-protein] reductase (NADH) activity (molecular function, GO:0004318)
- fabI: enables, ISS

glutamine synthetase activity (molecular function, GO:0004356)
- glnA: enables, ISS

glyceraldehyde-3-phosphate dehydrogenase (NAD+) (phosphorylating) activity (molecular function, GO:0004365)
- gapA: enables, ISS

homoserine dehydrogenase activity (molecular function, GO:0004412)
- hom: enables, ISS

identical protein binding (molecular function, GO:0042802)
- HP_1025 (HTH merR-type domain-containing protein): enables, IPI with UniProtKB:O25669 PMID:11196647; enables, IPI with UniProtKB:O25669 PMID:24627523
- HP_1338: enables, IPI with UniProtKB:O25896 PMID:11196647; enables, IPI with UniProtKB:O25896 PMID:15133060; enables, IPI with UniProtKB:O25896 PMID:22451934
- dnaB: enables, IPI with UniProtKB:O25916 PMID:22074440; enables, IPI with UniProtKB:O25916 PMID:22405014
- groES (Co-chaperonin GroES): enables, IPI with UniProtKB:P0A0R3 PMID:11196647; enables, IPI with UniProtKB:P0A0R3 PMID:20194796
- motB (Motility protein B): enables, IPI with UniProtKB:P56427 PMID:18647830
- dnaN: enables, IPI with UniProtKB:O25242 PMID:24627523; enables, IPI with UniProtKB:O25242 PMID:28656718; enables, IPI with UniProtKB:O25242 PMID:29324718
- HP_1478 (DNA 3'-5' helicase): enables, IPI with UniProtKB:O26013 PMID:11196647; enables, IPI with UniProtKB:O26013 PMID:22500516
- uvrC (UvrABC system protein C): enables, IPI with UniProtKB:P56428 PMID:11196647; enables, IPI with UniProtKB:P56428 PMID:24627523
- fabI: enables, ISS
- HP_0289 (Autotransporter domain-containing protein): enables, IPI with UniProtKB:O25063 PMID:11196647
- hobA (DNA replication regulator protein HobA): enables, IPI with UniProtKB:O25828 PMID:11196647; enables, IPI with UniProtKB:O25828 PMID:19940251
- HP_0353 (Flagellar assembly protein FliH): enables, IPI with UniProtKB:O25120 PMID:11196647; enables, IPI with UniProtKB:O25120 PMID:16260786; enables, IPI with UniProtKB:O25120 PMID:24627523
- HP_0530 (Bacterial virulence protein VirB8 domain-containing protein): enables, IPI with UniProtKB:O25265 PMID:31230405
- ureG (Urease accessory protein UreG): enables, IPI with UniProtKB:Q09066 PMID:24115911; enables, IPI with UniProtKB:Q09066 PMID:24627523

isocitrate dehydrogenase (NADP+) activity (molecular function, GO:0004450)
- icd (Isocitrate dehydrogenase [NADP]): enables, ISS

mRNA 3'-UTR binding (molecular function, GO:0003730)
- acnB: enables, ISS

mRNA binding (molecular function, GO:0003729)
- acnB: enables, ISS

magnesium ion binding (molecular function, GO:0000287)
- gmhB: enables, ISS

molecular adaptor activity (molecular function, GO:0060090)
- cagA: enables, IPI with UniProtKB:A9CP04 PMID:22817985

pantetheine-phosphate adenylyltransferase activity (molecular function, GO:0004595)
- coaD (Phosphopantetheine adenylyltransferase): enables, EXP PMID:24040220

peptidase activity (molecular function, GO:0008233)
- hp1018/19: enables, IDA PMID:34742300; enables, IMP PMID:30936204

peptidoglycan glycosyltransferase activity (molecular function, GO:0008955)
- ftsW (Probable peptidoglycan glycosyltransferase FtsW): enables, ISS

peptidyl-prolyl cis-trans isomerase activity (molecular function, GO:0003755)
- tig (Trigger factor): enables, IDA PMID:27825478

phosphatase activity (molecular function, GO:0016791)
- lpxE: enables, IDA PMID:15489235

phosphatidate cytidylyltransferase activity (molecular function, GO:0004605)
- cdsA: enables, ISS

phosphotransferase activity, for other substituted phosphate groups (molecular function, GO:0016780)
- eptA: enables, IDA PMID:15489235

protein binding (molecular function, GO:0005515)
- rplL (Large ribosomal subunit protein bL12): enables, IPI with UniProtKB:P56036 PMID:11196647; enables, IPI with UniProtKB:P56036 PMID:24627523
- dapB (4-hydroxy-tetrahydrodipicolinate reductase): enables, IPI with UniProtKB:O25114 PMID:11196647; enables, IPI with UniProtKB:O25114 PMID:24627523
- HP_0697 (Acetone carboxylase subunit gamma): enables, IPI with UniProtKB:O25544 PMID:24627523
- rnj: enables, IPI with UniProtKB:O25029 PMID:23093592
- flaB (Flagellin B): enables, IPI with UniProtKB:O25448 PMID:11196647; enables, IPI with UniProtKB:O25448 PMID:24627523; enables, IPI with UniProtKB:O25448 PMID:32508757
- HP_1025: enables, IPI with UniProtKB:O25668 PMID:21840971
- HP_0418 (Ferrochelatase): enables, IPI with UniProtKB:O25242 PMID:24627523
- HP_0347 (Uncharacterized RNA pseudouridine synthase HP_0347): enables, IPI with UniProtKB:P94844 PMID:11196647; enables, IPI with UniProtKB:P94844 PMID:24627523
- HP_0261 (Uncharacterized protein): enables, IPI with UniProtKB:O25270 PMID:11196647; enables, IPI with UniProtKB:O25270 PMID:15133060
- ssb (Single-stranded DNA-binding protein): enables, IPI with UniProtKB:O25365 PMID:11196647; enables, IPI with UniProtKB:O25365 PMID:15133060
- rplN (Large ribosomal subunit protein uL14): enables, IPI with UniProtKB:Q48271 PMID:11196647; enables, IPI with UniProtKB:Q48271 PMID:24627523
- HP_0850 (site-specific DNA-methyltransferase (adenine-specific)): enables, IPI with UniProtKB:O25519 PMID:24627523
- HP_0437 (Transposase IS200-like domain-containing protein): enables, IPI with UniProtKB:P55993 PMID:11196647
- cagT: enables, IPI with UniProtKB:O25258 PMID:19801411
- HP_1559 (Flagellar basal body rod protein FlgB): enables, IPI with UniProtKB:P55991 PMID:11196647; enables, IPI with UniProtKB:O25546 PMID:24627523
- HP_0017 (VirB4 homolog (VirB4)): enables, IPI with UniProtKB:O24883 PMID:11196647; enables, IPI with UniProtKB:O24883 PMID:15133060
- dnaA: enables, IPI with UniProtKB:O25828 PMID:11196647; enables, IPI with UniProtKB:O25828 PMID:15133060; enables, IPI with UniProtKB:O25828 PMID:19940251
- HP_0468 (Uncharacterized protein): enables, IPI with UniProtKB:O25852 PMID:24627523
- topA (DNA topoisomerase 1): enables, IPI with UniProtKB:O26081 PMID:11196647
- HP_0753 (Flagellar secretion chaperone FliS): enables, IPI with UniProtKB:O25709 PMID:11196647; enables, IPI with UniProtKB:Q07911 PMID:11196647; enables, IPI with UniProtKB:O25709 PMID:24627523
- HP_0426 (DUF262 domain-containing protein): enables, IPI with UniProtKB:Q09068 PMID:11196647
- cagA: enables, IPI with UniProtKB:P94842 PMID:11196647; enables, IPI with UniProtKB:P94842 PMID:15133060; enables, IPI with UniProtKB:Q7KZI7 PMID:19966800
- tmk (Thymidylate kinase): enables, IPI with UniProtKB:O25533 PMID:11196647; enables, IPI with UniProtKB:O25533 PMID:15133060
- rpoBC (Bifunctional DNA-directed RNA polymerase subunit beta-beta'): enables, IPI with UniProtKB:O25676 PMID:11196647
- HP_1542 (Polymer-forming cytoskeletal family protein): enables, IPI with UniProtKB:O25063 PMID:11196647
- HP_0526 (Cag pathogenicity island protein (Cag6)): enables, IPI with UniProtKB:O34461 PMID:24627523
- cheW (Chemotaxis protein CheW): enables, IPI with UniProtKB:O25153 PMID:11196647; enables, IPI with UniProtKB:O25153 PMID:24627523; enables, IPI with UniProtKB:O25606 PMID:24627523
- hpn (Histidine-rich metal-binding polypeptide): enables, IPI with UniProtKB:O25772 PMID:11196647
- HP_1247 (Protein HP_1247): enables, IPI with UniProtKB:O25829 PMID:11196647; enables, IPI with UniProtKB:O25829 PMID:15133060
- HP_0424 (Uncharacterized protein): enables, IPI with UniProtKB:O24926 PMID:11196647; enables, IPI with UniProtKB:O26058 PMID:11196647; enables, IPI with UniProtKB:O24926 PMID:24627523
- HP_1451 (RNA-binding protein KhpB N-terminal domain-containing protein): enables, IPI with UniProtKB:O25768 PMID:11196647; enables, IPI with UniProtKB:Q7BK04 PMID:11196647; enables, IPI with UniProtKB:Q7BK04 PMID:15133060
- HP_0801 (Molybdopterin converting factor, subunit 1 (MoaD)): enables, IPI with UniProtKB:P56422 PMID:11196647; enables, IPI with UniProtKB:P56422 PMID:24627523
- dnaN: enables, IPI with UniProtKB:O25172 PMID:24627523
- HP_1530 (Purine nucleoside phosphorylase (PunB)): enables, IPI with UniProtKB:O34461 PMID:11196647; enables, IPI with UniProtKB:O34461 PMID:24627523
- HP_1231 (DNA polymerase III delta prime subunit (HolB)): enables, IPI with UniProtKB:O25842 PMID:11196647; enables, IPI with UniProtKB:O25842 PMID:15133060
- HP_1462 (DUF306 domain-containing protein): enables, IPI with UniProtKB:O25612 PMID:11196647; enables, IPI with UniProtKB:O25612 PMID:24627523
- HP_0650 (Uracil-DNA glycosylase-like domain-containing protein): enables, IPI with UniProtKB:O25841 PMID:11196647; enables, IPI with UniProtKB:O25841 PMID:15133060
- rpsR (Small ribosomal subunit protein bS18): enables, IPI with UniProtKB:P56013 PMID:11196647; enables, IPI with UniProtKB:P56013 PMID:24627523
- coaX (Type III pantothenate kinase): enables, IPI with UniProtKB:O26009 PMID:11196647; enables, IPI with UniProtKB:O26009 PMID:15133060
- moaE (Molybdopterin synthase catalytic subunit): enables, IPI with UniProtKB:O25482 PMID:11196647; enables, IPI with UniProtKB:O25482 PMID:24627523
- HP_0874 (Tat pathway signal protein): enables, IPI with UniProtKB:P77872 PMID:11196647; enables, IPI with UniProtKB:P77872 PMID:24627523
- HP_1503 (Copper-transporting ATPase): enables, IPI with UniProtKB:Q09068 PMID:11196647
- HP_1032 (Alternative transcription initiation factor, sigma-F (FliA)): enables, IPI with UniProtKB:O25747 PMID:11196647; enables, IPI with UniProtKB:O25806 PMID:11196647; enables, IPI with UniProtKB:O25747 PMID:15133060
- HP_0879 (Uncharacterized protein): enables, IPI with UniProtKB:O26081 PMID:24627523; enables, IPI with UniProtKB:O34461 PMID:24627523
- ureI (Acid-activated urea channel): enables, IPI with UniProtKB:O26033 PMID:11196647; enables, IPI with UniProtKB:O34810 PMID:11196647
- rpsF (Small ribosomal subunit protein bS6): enables, IPI with UniProtKB:P66459 PMID:11196647; enables, IPI with UniProtKB:P66459 PMID:24627523
- HP_1024 (J domain-containing protein): enables, IPI with UniProtKB:O25669 PMID:21840971
- ureE (Urease accessory protein UreE): enables, IPI with UniProtKB:Q09066 PMID:11196647; enables, IPI with UniProtKB:Q09066 PMID:24627523
- ybgC (Acyl-CoA thioesterase YbgC): enables, IPI with UniProtKB:P55980 PMID:11196647; enables, IPI with UniProtKB:P55980 PMID:15133060
- katA: enables, IPI with UniProtKB:O25542 PMID:11196647; enables, IPI with UniProtKB:O25542 PMID:24627523
- ruvC (Crossover junction endodeoxyribonuclease RuvC): enables, IPI with UniProtKB:O25404 PMID:24627523
- ureB (Urease subunit beta): enables, IPI with UniProtKB:P14916 PMID:11196647; enables, IPI with UniProtKB:P14916 PMID:24115911
- scoA (Succinyl-CoA:3-ketoacid coenzyme A transferase subunit A): enables, IPI with UniProtKB:P56007 PMID:11196647; enables, IPI with UniProtKB:P56007 PMID:24627523
- HP_0371 (Biotin carboxyl carrier protein of acetyl-CoA carboxylase): enables, IPI with UniProtKB:O25330 PMID:11196647
- HP_0537 (Cag pathogenicity island protein (Cag16)): enables, IPI with UniProtKB:O25041 PMID:11196647; enables, IPI with UniProtKB:O25041 PMID:15133060
- HP_0522 (Cag pathogenicity island protein (Cag3)): enables, IPI with UniProtKB:P97245 PMID:19801411
- rpoD (RNA polymerase sigma factor RpoD): enables, IPI with UniProtKB:O34754 PMID:11196647
- HP_0042 (TrbI protein): enables, IPI with UniProtKB:O24862 PMID:11196647; enables, IPI with UniProtKB:O24862 PMID:15133060
- rpsL (Small ribosomal subunit protein uS12): enables, IPI with UniProtKB:O25687 PMID:11196647; enables, IPI with UniProtKB:O25687 PMID:24627523
- HP_1262 (NADH-quinone oxidoreductase): enables, IPI with UniProtKB:O25008 PMID:24627523; enables, IPI with UniProtKB:O25214 PMID:24627523
- HP_1157 (Outer membrane protein (Omp26)): enables, IPI with UniProtKB:P0A0V6 PMID:11196647
- rimP (Ribosome maturation factor RimP): enables, IPI with UniProtKB:P0A0X4 PMID:11196647; enables, IPI with UniProtKB:P0A0X4 PMID:24627523
- rplJ (Large ribosomal subunit protein uL10): enables, IPI with UniProtKB:P55834 PMID:11196647; enables, IPI with UniProtKB:P55834 PMID:24627523
- cheAY (Sensor histidine kinase CheAY): enables, IPI with UniProtKB:O25152 PMID:11196647; enables, IPI with UniProtKB:P71403 PMID:11196647; enables, IPI with UniProtKB:P71403 PMID:20207758
- copP (COP-associated protein): enables, IPI with UniProtKB:P56039 PMID:11196647; enables, IPI with UniProtKB:P56039 PMID:24627523
- HP_0289: enables, IPI with UniProtKB:O26067 PMID:11196647
- HP_0609 (Vacuolating cytotoxin putative domain-containing protein): enables, IPI with UniProtKB:O25135 PMID:11196647
- scoB (Succinyl-CoA:3-ketoacid coenzyme A transferase subunit B): enables, IPI with UniProtKB:P56006 PMID:11196647; enables, IPI with UniProtKB:P56006 PMID:24627523
- queH (Epoxyqueuosine reductase QueH): enables, IPI with UniProtKB:O34461 PMID:11196647; enables, IPI with UniProtKB:O34461 PMID:24627523
- hobA: enables, IPI with UniProtKB:O26057 PMID:11196647; enables, IPI with UniProtKB:O26057 PMID:15133060; enables, IPI with UniProtKB:O26057 PMID:19940251
- cheY1 (Chemotaxis protein CheY1): enables, IPI with UniProtKB:O25153 PMID:11196647; enables, IPI with UniProtKB:O25153 PMID:20207758
- HP_1076 (Uncharacterized protein): enables, IPI with UniProtKB:O25448 PMID:11196647; enables, IPI with UniProtKB:O25448 PMID:24627523; enables, IPI with UniProtKB:O25448 PMID:32508757
- HP_1122 (Anti-sigma-28 factor FlgM C-terminal domain-containing protein): enables, IPI with UniProtKB:O25676 PMID:11196647; enables, IPI with UniProtKB:O25676 PMID:15133060; enables, IPI with UniProtKB:O06758 PMID:19465658
- fliI (Flagellum-specific ATP synthase): enables, IPI with UniProtKB:O25120 PMID:11196647; enables, IPI with UniProtKB:O25120 PMID:16260786
- rhpA (DEAD-box ATP-dependent RNA helicase RhpA): enables, IPI with UniProtKB:P56185 PMID:23093592
- ureH (Urease accessory protein UreH): enables, IPI with UniProtKB:Q09065 PMID:11196647; enables, IPI with UniProtKB:Q09065 PMID:24115911; enables, IPI with UniProtKB:Q09065 PMID:24627523
- HP_1150 (KH domain-containing protein): enables, IPI with UniProtKB:O25990 PMID:11196647; enables, IPI with UniProtKB:O25990 PMID:24627523
- ureA: enables, IPI with UniProtKB:P69996 PMID:11196647; enables, IPI with UniProtKB:P69996 PMID:24115911
- HP_0353: enables, IPI with UniProtKB:O07025 PMID:11196647; enables, IPI with UniProtKB:O07025 PMID:16260786
- ureF: enables, IPI with UniProtKB:Q09067 PMID:11196647; enables, IPI with UniProtKB:Q09066 PMID:24115911; enables, IPI with UniProtKB:Q09067 PMID:24115911
- ureG: enables, IPI with UniProtKB:Q09064 PMID:11196647; enables, IPI with UniProtKB:Q09065 PMID:24115911; enables, IPI with UniProtKB:Q09064 PMID:24627523
- HP_0958 (C4-type zinc ribbon domain-containing protein): enables, IPI with UniProtKB:O25998 PMID:11196647; enables, IPI with UniProtKB:O25998 PMID:24627523
- iscS (Cysteine desulfurase IscS): enables, IPI with UniProtKB:O25852 PMID:24627523
- flhA (Flagellar biosynthesis protein FlhA): enables, IPI with UniProtKB:O25747 PMID:19465658
- HP_0952 (CinA C-terminal domain-containing protein): enables, IPI with UniProtKB:O25152 PMID:24627523
- HP_0848 (Type I restriction modification DNA specificity domain-containing protein): enables, IPI with UniProtKB:O25521 PMID:24627523

protein histidine kinase activity (molecular function, GO:0004673)
- arsS (Sensor histidine kinase ArsS): enables, EXP PMID:10735847
- flgS (Sensor histidine kinase FlgS): enables, EXP PMID:10735847; enables, EXP PMID:16035242
- cheAY: enables, EXP PMID:16207913

protein homodimerization activity (molecular function, GO:0042803)
- rnj: enables, ISS
- hp1018/19: enables, IDA PMID:30936204

protein-exporting ATPase activity (molecular function, GO:0008564)
- cagE: enables, EXP PMID:26565397

sequence-specific DNA binding (molecular function, GO:0043565)
- HP_1338: enables, IPI with RefSeq:NC_000915.1 PMID:17522054; enables, IPI with RefSeq:NC_000915.1 PMID:16343630; enables, IPI with RefSeq:NC_000915.1 PMID:18790698

spermidine synthase activity (molecular function, GO:0004766)
- speE: enables, EXP PMID:16009566

succinate dehydrogenase (quinone) activity (molecular function, GO:0008177)
- frdA: enables, ISS

tRNA dihydrouridine synthase activity (molecular function, GO:0017150)
- dus (Probable tRNA-dihydrouridine synthase): enables, ISS

thioredoxin-dependent peroxiredoxin activity (molecular function, GO:0140824)
- tpx (Thiol peroxidase): enables, EXP PMID:9141476
- bcp (Putative peroxiredoxin bcp): enables, ISS

thymidylate synthase (FAD) activity (molecular function, GO:0050797)
- thyX (Flavin-dependent thymidylate synthase): enables, EXP PMID:12029065

toxin sequestering activity (molecular function, GO:0097351)
- HP_0895 (R4 protein): enables, EXP PMID:21123184

transcription cis-regulatory region binding (molecular function, GO:0000976)
- HP_1338: enables, IPI with RefSeq:NC_000915.1 PMID:17015456; enables, IMP PMID:12890020
- arsR: enables, IPI with RefSeq:NC_011333.1 PMID:16177315; enables, IPI with RefSeq:NC_000915.1 PMID:16672598

triose-phosphate isomerase activity (molecular function, GO:0004807)
- tpiA (Triosephosphate isomerase): enables, EXP PMID:17957775

zinc ion binding (molecular function, GO:0008270)
- gmhB: enables, ISS

Organism: Helicobacter pylori 26695
